X-linked severe combined immunodeficiency
Homo sapiens, Enrichr library Rare Diseases GeneRIF Gene Lists

Set type: genes associated with a disease
Resource: https://www.ncbi.nlm.nih.gov/gene/about-generif

Genes (27):
BTK, CYBB, IL2RG, BIRC2, NFKB1, RELA, MALT1, KLRK1, JAK3, RAG1, IL2RB, UBD, IL21, DOCK8, IL7R, IL2, WIPF1, BIRC3, WAS, IL2RA, FOXP3, CASP8, FNBP1, IL15RA, XIAP,
DNM2, CASP9
